# DNA-templated transcription termination

Organism: Arabidopsis thaliana
Source: Gene Ontology annotations
Aspect: biological process
Evidence codes: IEA electronic annotation; IMP mutant phenotype

The completion of transcription: the RNA polymerase pauses, the RNA-DNA hybrid dissociates, followed by the release of the RNA polymerase from its DNA template.

Genes annotated directly (1):
- DCL4 (dicer-like 4): acts upstream of or within, IMP PMID:22461611

Genes annotated directly: involved in, IEA (4):
- AT2G41550 (Rho termination factor)
- AT4G18740 (Rho termination factor)
- AT4G26370 (antitermination NusB domain-containing protein)
- RHON1 (Rho termination factor)

Further genes annotated to more specific terms (9):
- PCFS4 (PCF11P-similar protein 4)
- AT3G25940 (TFIIB zinc-binding protein)
- AT1G66500 (Pre-mRNA cleavage complex II)
- AT5G43620 (Pre-mRNA cleavage complex II)
- NRPB1 (RNA polymerase II large subunit)
- AT2G36480 (pre-mRNA cleavage complex 2 Pcf11-like protein)
- AT4G07950 (DNA-directed RNA polymerase, subunit M, archaeal)
- PTAC15 (plastid transcriptionally active 15)
- AT1G01210 (DNA-directed RNA polymerase, subunit M, archaeal)

Identifier: GO:0006353
Synonyms: DNA-dependent transcription, termination; DNA-templated transcription, termination; termination of DNA-dependent transcription; termination of transcription, DNA-dependent
Parent terms: is a RNA biosynthetic process; part of DNA-templated transcription
Child terms with annotated genes: termination of RNA polymerase I transcription (1); termination of RNA polymerase II transcription (5); termination of RNA polymerase III transcription (2); termination of mitochondrial transcription (1)
